Organism: Mus musculus
Source: miEAA, miRBase Seed family mature

microRNAs (1):
mmu-miR-7038-3p

microRNA set: ACUGCUC
